# regulation of translational initiation

Organism: Arabidopsis thaliana
Source: Gene Ontology annotations
Aspect: biological process
Evidence codes: IDA direct assay; IEA electronic annotation

Any process that modulates the frequency, rate or extent of translational initiation.

Genes annotated directly (3):
- GCN2 (protein kinase family protein): involved in, IEA
- PAB2 (poly(A) binding protein 2): involved in, IDA PMID:10849337
- EIF3K (eukaryotic translation initiation factor 3K): involved in, IEA

Further genes annotated to more specific terms (1):
- TIF3H1 (translation initiation factor 3 subunit H1)

Identifier: GO:0006446
Parent terms: is a regulation of translation
Regulates: regulates translational initiation
Child terms with annotated genes: regulation of translational initiation in response to stress (1); positive regulation of translational initiation (1); regulation of cytoplasmic translational initiation (1)
